Organism: Mus musculus
Source: Mouse Genome Informatics, Mammalian Phenotype annotations of single-gene genotypes
Further genes annotated only to more specific terms: 407

Genes whose perturbation gives this phenotype (7):
- Abcb4 (ATP-binding cassette, sub-family B member 4): Abcb4<tm1Bor>/Abcb4<tm1Bor> PMID:7977654
- Abcg8 (ATP binding cassette subfamily G member 8): Abcg8<tm1Elk>/Abcg8<tm1Elk> PMID:15040800; Abcg8<tm1Elk>/Abcg8<+> PMID:15040800
- Aldh1a1 (aldehyde dehydrogenase family 1, subfamily A1): Aldh1a1<tm1Gdu>/Aldh1a1<tm1Gdu> PMID:12808103
- Fabp1 (fatty acid binding protein 1, liver): Fabp1<tm1Bin>/Fabp1<tm1Bin> PMID:12670956
- Malrd1 (MAM and LDL receptor class A domain containing 1): Malrd1<C57BL/6ByJ>/Malrd1<C57BL/6ByJ> PMID:11682476
- Nr1h3 (nuclear receptor subfamily 1, group H, member 3): Nr1h3<tm1Dgen>/Nr1h3<tm1Dgen> PMID:16614371
- Slc22a1 (solute carrier family 22 (organic cation transporter), member 1): Slc22a1<tm1Ahs>/Slc22a1<tm1Ahs> PMID:11463829

Phenotype: abnormal hepatobiliary system physiology
any functional anomaly of the tissues of the liver or biliary system
Identifier: MP:0002139
Synonyms: abnormal liver/biliary system physiology; liver/hepatic system: functional anomalies
Parent terms: is a liver/biliary system phenotype
Child terms with annotated genes: abnormal liver physiology (391); abnormal bile duct physiology (25); abnormal gallbladder physiology (28); abnormal hepatoblast physiology (2)
